Disease: developmental and epileptic encephalopathy 56
Species: Drosophila melanogaster
Database: Alliance of Genome Resources disease annotations
Description: A developmental and epileptic encephalopathy characterized by early-onset seizures in most patients, intellectual disability, and variable behavioral abnormalities that has material basis in heterozygous mutation in the YWHAG gene on chromosome 7q11.
Identifier: DOID:0080282
Synonyms: DEE56; early infantile epileptic encephalopathy 56; EIEE56; YWHAG-RELATED CONDITION
Parent terms: is a early infantile epileptic encephalopathy; is a autosomal dominant disease; is a developmental and epileptic encephalopathy
Evidence codes: IEA electronic annotation

Associated genes (1):
- 14-3-3zeta (14-3-3zeta): implicated via orthology, IEA based on YWHAG (Hsa)
